microRNA set: U2AF2
Species: Homo sapiens
Database: miEAA, NPInter precursor

microRNAs (2):
- hsa-mir-210
- hsa-mir-29c
